Set: protein import into mitochondrial matrix (GO:0030150)
Species: Caenorhabditis elegans
Database: WormEnrichr library GO Biological Process 2018
Set type: genes annotated to a Gene Ontology biological process

Genes (15):
- C34C12.8 (GrpE protein homolog, mitochondrial)
- dnj-21 (Mitochondrial import inner membrane translocase subunit TIM14)
- F32B4.2 (Peroxisome biogenesis protein 3-2-like)
- F45G2.8 (Mitochondrial import inner membrane translocase subunit tim-16)
- F53A3.7 (DNL-type domain-containing protein)
- F56B3.11 (Mitochondrial import inner membrane translocase subunit Tim21;TIM21-like protein, mitochondrial)
- romo-1 (Reactive oxygen species modulator 1)
- scpl-4 (Mitochondrial import inner membrane translocase subunit TIM50)
- timm-17B.1 (putative mitochondrial import inner membrane translocase subunit tim-17B.1)
- timm-17B.2 (Translocase, Inner Mitochondrial Membrane)
- timm-23 (Mitochondrial import inner membrane translocase subunit TIM23)
- tin-44 (putative mitochondrial import inner membrane translocase subunit tin-44)
- tomm-20 (Mitochondrial import receptor subunit TOM20 homolog)
- tomm-40 (Mitochondrial import receptor subunit TOM40 homolog)
- Y94A7B.11 (Reactive oxygen species modulator 1)
